Gene list: daz1
Organism: Homo sapiens
Source: Harmonizome dataset GeneRIF Biological Term Annotations
Set type: biological term
Association: gene-biological term associations from literature-supported statements describing functions of genes
Measurement: association by literature curation
deleted in azoospermia 1. This gene is a member of the DAZ gene family and is a candidate for the human Y-chromosomal azoospermia factor (AZF). Its expression is restricted to premeiotic germ cells, particularly in spermatogonia. It encodes an RNA-binding protein that is important for spermatogenesis. Four copies of this gene are found on chromosome Y within palindromic duplications; one pair of genes is part of the P2 palindrome and the second pair is part of the P1 palindrome. Each gene contains a 2.4 kb repeat including a 72-bp exon, called the DAZ repeat; the number of DAZ repeats is variable and there are several variations in the sequence of the DAZ repeat. Each copy of the gene also contains a 10.8 kb region that may be amplified; this region includes five exons that encode an RNA recognition motif (RRM) domain. This gene contains three copies of the 10.8 kb repeat. However, no transcripts containing three copies of the RRM domain have been described; thus the RefSeq for this gene contains only two RRM domains. [provided by RefSeq, Jul 2008] (NCBI Entrez Gene Database, 1617)

Genes (2):
BPY2 DAZ1
